rno-miR-155-5p
Rattus norvegicus, miRDB v6.0

Method: targets predicted by MirTarget, scored from 50 to 100; a score above 80 is most likely real

Predicted targets, score 80 to 90 (53):
- Acta1 (actin, alpha 1, skeletal muscle)
- Adnp2 (ADNP homeobox 2)
- Arl6ip6 (ARF like GTPase 6 interacting protein 6)
- Bpifb9a (BPI fold containing family B, member 9A)
- Bsdc1 (BSD domain containing 1)
- C8h3orf18 (similar to human chromosome 3 open reading frame 18)
- Cacul1 (CDK2-associated, cullin domain 1)
- Carhsp1 (calcium regulated heat stable protein 1)
- Cebpb (CCAAT/enhancer binding protein beta)
- Coa5 (cytochrome C oxidase assembly factor 5)
- Crebrf (CREB3 regulatory factor)
- Crisp1 (cysteine-rich secretory protein 1)
- Csf1r (colony stimulating factor 1 receptor)
- Csnk1g2 (casein kinase 1, gamma 2)
- Dhx40 (DEAH-box helicase 40)
- Dusp14 (dual specificity phosphatase 14)
- Ednrb (endothelin receptor type B)
- Ehd1 (EH-domain containing 1)
- Emc6 (ER membrane protein complex subunit 6)
- Ets1 (ETS proto-oncogene 1, transcription factor)
- G2e3 (G2/M-phase specific E3 ubiquitin protein ligase)
- Hbp1 (HMG-box transcription factor 1)
- Heca (HECA ribonucleoprotein granule regulator)
- Hnrnpa3 (heterogeneous nuclear ribonucleoprotein A3)
- Inpp5d (inositol polyphosphate-5-phosphatase D)
- Ints6 (integrator complex subunit 6)
- Jade1 (jade family PHD finger 1)
- Kiaa0232 (KIAA0232 homolog)
- Lgalsl (galectin-like)
- Map3k10 (mitogen activated protein kinase kinase kinase 10)
- Mef2a (myocyte enhancer factor 2a)
- Mrgbp (MRG domain binding protein)
- Mrgprx3 (MAS related GPR family member X3)
- Myo1d (myosin ID)
- Npy1r (neuropeptide Y receptor Y1)
- Pea15 (proliferation and apoptosis adaptor protein 15)
- Pkn2 (protein kinase N2)
- Prss3bl1 (protease, serine, 3B like 1)
- Ptpn2 (protein tyrosine phosphatase, non-receptor type 2)
- Rc3h2 (ring finger and CCCH-type domains 2)
- Sall1 (spalt-like transcription factor 1)
- Slc14a2 (solute carrier family 14 member 2)
- Slc7a3l1 (solute carrier family 7 member 3 like 1)
- Smarca4 (SWI/SNF related BAF chromatin remodeling complex subunit ATPase 4)
- Spi1 (Spi-1 proto-oncogene)
- Tomm20 (translocase of outer mitochondrial membrane 20)
- Trim32 (tripartite motif-containing 32)
- Uap1 (UDP-N-acetylglucosamine pyrophosphorylase 1)
- Upp2 (uridine phosphorylase 2)
- Usp9x (ubiquitin specific peptidase 9, X-linked)
- Vps18 (VPS18 core subunit of CORVET and HOPS complexes)
- Wbp1l (WW domain binding protein 1-like)
- Zfp605l1 (zinc finger protein 605 like 1)

Predicted targets, score 90 to 100 (27):
Aicda Actl7a Itk Akap10 Tenm3 Wee1 Zfp652 Tab2 Tshz3 Fbxo33 Dync1i1 Pde11a Map3k14 Gdap2 Tle4 Sdcbp Qrfprl Nfe2l2 Wfdc21 Tmem165 Rps6ka3 Sema5a Rcn2 Rreb1 Lrrc59
Hivep2 Olfml3
